Organism: Canis lupus familiaris
Source: Gene Ontology annotations
Aspect: cellular component
Evidence codes: IBA biological aspect of ancestor; IEA electronic annotation

Genes annotated directly (2):
- SAE1: part of, IEA
- UBA2: part of, IBA; IEA

GO term: SUMO activating enzyme complex
A conserved heterodimeric complex with SUMO activating enzyme activity.
Identifier: GO:0031510
Synonyms: SAE; SUMO E1 activator enzyme complex
Parent terms: is a nuclear protein-containing complex; is a catalytic complex
